congenital disorder of glycosylation type IIc
Mus musculus, Alliance of Genome Resources disease annotations

A congenital disorder of glycosylation type II that has material basis in an autosomal recessive mutation of the SLC35C1 gene on chromosome 11p11.2.

Identifier: DOID:0070255
Synonyms: CDG2C; CDG IIc; CDGIIc; congenital disorder of glycosylation type 2C; Rambam Hasharon syndrome; RHS
Parent terms: is a congenital disorder of glycosylation type II; is a autosomal recessive disease
Evidence codes: IEA electronic annotation; TAS traceable author statement

Associated genes (2):
- Gmds (GDP-mannose 4, 6-dehydratase): implicated via orthology, IEA based on gmds (Dre)
- Slc35c1 (solute carrier family 35, member C1): implicated, TAS (Slc35c1<tm1Cknr>) PMID:17276979 | implicated via orthology, IEA based on SLC35C1 (Hsa)
